sh3 domain binding
Homo sapiens, Harmonizome dataset GO Molecular Function Annotations 2015

Interacting selectively and non-covalently with a SH3 domain (Src homology 3) of a protein, small protein modules containing approximately 50 amino acid residues found in a great variety of intracellular or membrane-associated proteins. (Gene Ontology, GO_0017124)

Link: http://amigo.geneontology.org/amigo/term/GO:0017124
Set type: molecular function

Genes (113):
CRB3 CBL SH3BGRL2 ENAH WAS LANCL1 MYPN EPS15 SH2D2A DENND1A ADAM15 INPPL1 ELMO1 ARHGAP17 CNTNAP1 MAPT CBLC DAB2IP KHDRBS2 SOS1 USP8 CIT ELMO2 ADAM12 RAD9A
SH3BGRL SH3BP2 TOM1L1 ITGB1BP2 SH3KBP1 ARHGAP6 CCDC6 SHANK3 ADAM10 SH3BP1 ADAM19 PDCD6IP DOCK4 SHANK2 LRP2 SHANK1 ADAM9 ABL1 AFAP1L2 ABI2 OSTF1 PDE4D SIRPA PTTG1 CASP9
SKAP1 DOCK1 QKI ARHGAP31 ZNF106 CYBA REPS1 SGIP1 CD3E DNAJC6 SH3BP5 FUT8 PTPN6 WIPF3 ENKUR GPX1 ELMO3 VASP NOXA1 GJA1 INPP5D CTTNBP2 PLSCR4 INPP5J DNM2
NCKIPSD GRB2 DRD4 CABYR SH3BGR KHDRBS1 MAPK15 KHDRBS3 DOCK3 CD2AP RAPGEF1 GRIK5 EVL DTX1 SYNGAP1 MICAL1 ARHGAP27 NCF1 PAK3 EFS BCAR1 PRKN LYN ADAM17 MVB12A
ESPN ARHGAP1 ZNF384 UVRAG PTTG2 TP53BP2 PLSCR1 DPYSL3 ILK PTPN22 PTPN12 PLSCR3 SOCS7
